# coated vesicle

Organism: Mus musculus
Source: miEAA, miRPathDB GO Cellular component mature

microRNAs (1):
- mmu-miR-878-3p
